Organism: Homo sapiens
Source: Enrichr library lncHUB lncRNA Co-Expression
Set type: genes whose expression correlates most with the named gene across public RNA-seq samples
Resource: https://amp.pharm.mssm.edu/lnchub/

Genes (100):
- AARSD1 (alanyl-tRNA synthetase domain containing 1)
- ABHD14B (abhydrolase domain containing 14B)
- ACBD4 (acyl-CoA binding domain containing 4)
- ANKS3 (ankyrin repeat and sterile alpha motif domain containing 3)
- ARIH2OS (ARIH2 opposite strand lncRNA)
- ARL16 (ARF like GTPase 16)
- ATP5IF1 (ATP synthase inhibitory factor subunit 1)
- ATP5MC2 (ATP synthase membrane subunit c locus 2)
- ATP5PD (ATP synthase peripheral stalk subunit d)
- C11orf71 (chromosome 11 open reading frame 71)
- C12orf43 (chromosome 12 open reading frame 43)
- C16orf86 (chromosome 16 open reading frame 86)
- CCDC106 (coiled-coil domain containing 106)
- CCDC198 (coiled-coil domain containing 198)
- CCS (copper chaperone for superoxide dismutase)
- CDK10 (cyclin dependent kinase 10)
- CDPF1 (cysteine rich DPF motif domain containing 1)
- CEMP1 (cementum protein 1)
- CENPS (centromere protein S)
- CLTRN (collectrin, amino acid transport regulator)
- CNNM3 (cyclin and CBS domain divalent metal cation transport mediator 3)
- COA5 (cytochrome c oxidase assembly factor 5)
- CPSF4L (cleavage and polyadenylation specific factor 4 like)
- CYB5D2 (cytochrome b5 domain containing 2)
- CZIB (CXXC motif containing zinc binding protein)
- DALRD3 (DALR anticodon binding domain containing 3)
- DEMA1 (DPM1 ER membrane anchor 1)
- DHRS12 (dehydrogenase/reductase 12)
- DRC4 (dynein regulatory complex subunit 4)
- DYNC2LI1 (dynein cytoplasmic 2 light intermediate chain 1)
- ECI1 (enoyl-CoA delta isomerase 1)
- EIF4EBP3 (eukaryotic translation initiation factor 4E binding protein 3)
- ENDOV (endonuclease V)
- ENKD1 (enkurin domain containing 1)
- FBXL9P (F-box and leucine rich repeat protein 9, pseudogene)
- FMC1 (formation of mitochondrial complex V assembly factor 1)
- FUZ (fuzzy planar cell polarity protein)
- GGTLC2 (gamma-glutamyltransferase light chain 2)
- GPANK1 (G-patch domain and ankyrin repeats 1)
- HCFC1R1 (host cell factor C1 regulator 1)
- HEXD (hexosaminidase D)
- HEXIM2 (HEXIM P-TEFb complex subunit 2)
- HINT2 (histidine triad nucleotide binding protein 2)
- HNF1B (HNF1 homeobox B)
- HYI (hydroxypyruvate isomerase (putative))
- INO80B-WBP1 (INO80B-WBP1 readthrough (NMD candidate))
- KIF12 (kinesin family member 12)
- LAMTOR5 (late endosomal/lysosomal adaptor, MAPK and MTOR activator 5)
- LIAT1 (ligand of ATE1)
- LIME1 (Lck interacting transmembrane adaptor 1)
- LNP1 (leukemia NUP98 fusion partner 1)
- LRRC75B (leucine rich repeat containing 75B)
- LYG1 (lysozyme g1)
- LYRM9 (LYR motif containing 9)
- MAP3K12 (mitogen-activated protein kinase kinase kinase 12)
- MED11 (mediator complex subunit 11)
- MIEF2 (mitochondrial elongation factor 2)
- MSRB2 (methionine sulfoxide reductase B2)
- MTERF2 (mitochondrial transcription termination factor 2)
- MYG1 (MYG1 exonuclease)
- NDUFA2 (NADH:ubiquinone oxidoreductase subunit A2)
- NDUFAF3 (NADH:ubiquinone oxidoreductase complex assembly factor 3)
- NDUFB10 (NADH:ubiquinone oxidoreductase subunit B10)
- NDUFB8 (NADH:ubiquinone oxidoreductase subunit B8)
- NEIL1 (nei like DNA glycosylase 1)
- NIT2 (nitrilase family member 2)
- ORAI3 (ORAI calcium release-activated calcium modulator 3)
- OXLD1 (oxidoreductase like domain containing 1)
- PCSK4 (proprotein convertase subtilisin/kexin type 4)
- PDK2 (pyruvate dehydrogenase kinase 2)
- PFDN5 (prefoldin subunit 5)
- PJVK (pejvakin)
- POLL (DNA polymerase lambda)
- PTGES3L-AARSD1 (PTGES3L-AARSD1 readthrough)
- RFNG (RFNG O-fucosylpeptide 3-beta-N-acetylglucosaminyltransferase)
- RSPH14 (radial spoke head 14 homolog)
- SAMD14 (sterile alpha motif domain containing 14)
- SAPCD1 (suppressor APC domain containing 1)
- SCRN2 (secernin 2)
- SHMT1 (serine hydroxymethyltransferase 1)
- SIRT3 (sirtuin 3)
- SLC25A11 (solute carrier family 25 member 11)
- SLC2A11 (solute carrier family 2 member 11)
- SNRNP35 (small nuclear ribonucleoprotein U11/U12 subunit 35)
- SPAG7 (sperm associated antigen 7)
- SPSB3 (splA/ryanodine receptor domain and SOCS box containing 3)
- SURF1 (SURF1 cytochrome c oxidase assembly factor)
- TMEM139 (transmembrane protein 139)
- TMEM42 (transmembrane protein 42)
- TZMP1 (transition zone microprotein 1)
- USP50 (ubiquitin specific peptidase 50)
- VPS37D (VPS37D subunit of ESCRT-I)
- WBP1 (WW domain binding protein 1)
- YPEL1 (yippee like 1)
- YPEL3 (yippee like 3)
- ZBED11 (zinc finger BED-type containing 11)
- ZFAND2B (zinc finger AN1-type containing 2B)
- ZNF19 (zinc finger protein 19)
- ZNF688 (zinc finger protein 688)
- ZNF691 (zinc finger protein 691)

Gene list: CNNM3-DT
